# TBX1 (T-box transcription factor 1)

Organism: Homo sapiens
Source: ChEA3 tissue library, innate immunity
Content: genes co-expressed with the factor in samples of this tissue

Co-expressed genes (300):
HRC, RP1-308E4.1, RP11-62J1.3, POLR3B, VARS1, KCNMB2, BNIP3P5, SF3B3, ABC14-864958H18.2, RP11-823P9.3, SNRPEP3, AC087392.1, AC019185.3, RP11-388E23.3, KRTAP13-6P, RP11-87N24.1, RPL31P9, REXO1L2P, DUX4L33, DDI1, IQCF5, BX072566.1, ATP5MC1P5, RP11-347C12.8, RPS3AP32,
RPL23AP30, RPL30P15, OR2Y1, COX6CP6, RP11-609L3.2, CTB-167G5.3, CTC-224D3.1, CENPUP2, RPL7AP60, NKD2, ABCF2, FBXW9, SIGLEC29P, IL5, IFITM5, ABCC8, RP11-109N23.5, CKMT2, RP11-1348G14.7, PHKA1P1, SIX4, RP11-213G2.5, RP11-132A1.6, PSG4, RBPMSLP,
SIMC1, FCRLA, SIGLEC28P, ZBTB39, OLFML1, ONECUT2, ERICH6B, RP11-46I8.1, MNX1, RPS3AP54, RP11-767L7.1, HINT1P1, KYAT1, RP11-481E4.1, PRAC2, PBK, FAM180A, TRDJ3, VDAC2P3, AC009517.2, GINS1, AC005682.6, SLC25A5P7, CCNB3, SHCBP1,
RP11-700F16.2, RPL10AP1, SCB-64M4.1, RP11-551L14.8, TANGO6, RP11-178C3.6, COL6A4P1, AC073476.1, FAM111B, IFIT6P, ERLEC1P1, RP11-553E24.1, DIS3L2, MTND2P23, ZNF2, RP11-486A14.1, NUP133, LINC03124, GLT1D1, LHCGR, AC004985.12, KIF2C, RPL12P10, RPL7P34, CYB5B,
RP5-1022E24.6, RPL21P66, CCDC68, ATAD2, PARS2, SLFN13, UBE2D3P1, CLEC20A, IGLJ1, GMNN, RPL23AP18, SLC22A11, NLRP6, KPNA2, RP11-325P15.1, RP11-10G12.2, CPN1, TRDC, FANCA, SNX18P7, ASPM, CENPN, TIMELESS, WNT10B, CDC25A,
RP11-520B13.8, POLR3DP1, RPL23AP97, CDCA2, ANAPC5, HOXB4, STIL, NUP205, PARPBP, NUF2, KLF17, HNRNPA1P51, ORC1, TCL1B, RP11-599J14.2, KIF14, GAS2, RPLP1P11, WTAPP1, POLA2, GPN3, TCL1A, GPR146, KARS1, TOP2A,
HCAR1, CEP55, AURKA, RPL7P60, TBX19, RP11-412B14.2, RP11-555H23.1, MESP2, LCT, BTF3P9, RP11-22B23.2, GNMT, CIP2A, RP1-7G5.5, NUP160, RFWD3, CSE1L, NCAPG2, SPDL1, PTGDR2, DDX55, NEK2, PDLIM1, RAD54L, PLEKHH1,
PRPF4, RPL7P42, RP11-415I12.2, NOL11, AC007016.3, FAM78B, H1-7, TBX20, TAF1A, CHTF8P1, PRR11, TRDJ4, UTP20, BUB1, TMPO, RPS24P13, ZNF781, BAIAP2L1, SART3, DTL, CCT3, DUSP5P1, MCM4, KIF11, NVL,
SPAG5, FGD5P1, CENPF, UBE2T, TTK, ANKRD23, POLQ, USP10, NPM1P4, EEF1GP8, DKK4, RUMY3, RP1-130H16.18, NCAPG, ETV2, TRDJ2, FOXM1, RP11-77G22.2, TAT, GPR26, ZNF705EP, RPS7P12, MIOX, RP11-810O3.2, ESPL1,
PGGHG, ZNF212, RP11-551L14.7, MYBPH, CCNB1, NUP155, C12orf75, FARSB, TPX2, RP11-326C3.4, TUBA8, RUMY4, RP11-63K6.1, ALLC, GEMIN5, RP11-540B6.3, LYPD8, BNIP3P11, KNTC1, NUP153, ARHGAP11A, TMPPE, MYL6P3, CSRP3, YES1P1,
SIX1, SKA3, KRT8P24, AP005901.1, UTP4, CTD-2651B20.5, PCDHGB8P, RPL35P9, RP11-38J22.2, NCAPD2, HSP90AB1, XPO5, RPL6, ZKSCAN4, CDC6, MYBPC2, KNL1, PSG6, PRC1, HMMR, METTL13, PGAM5, BRCA1, SPATA16, GTF2H3,
PAICSP1, RP5-875O13.6, DDN, BAG2, GABRR1, DLGAP5, TICRR, RAN, MKI67, RP11-228M15.1, NSFP1, FLG2, GPR21, CSTL1, MELK, SLC25A15, APOC4, AC006130.4, FAM220CP, TP53, PRIM1, SLF1, SLC23A1, SMARCD1, UBE2C
